Relations of Homo sapiens PAX1 in MSigDB transcription factor motif sets, through Pathway Commons

PAX1 has its expression controlled by ATF1; ATF6; CDX2; GTF2A1; GTF2A2; MAZ; MYOD1; PCBP1; REPIN1; RUNX1; RUNX2; SMAD4; TCF12; TFAP4; TLX2; XBP1; ZNF384.